Relations of Homo sapiens SMIM5 in curated interaction databases, through Pathway Commons

SMIM5 interacts with ANO6 (BioGRID) [PMID 33961781]; ARFIP1 (IntAct/BioGRID) [PMID 32296183]; B4GALT7 (BioGRID) [PMID 33961781]; BMPR1A (BioGRID) [PMID 33961781]; CCDC6 (BioGRID) [PMID 33961781]; COLEC12 (BioGRID) [PMID 33961781]; EFNB1 (BioGRID) [PMID 33961781]; EGFR (BioGRID) [PMID 28065597]; EHHADH (IntAct/BioGRID) [PMID 32296183]; FAM131B (BioGRID) [PMID 33961781]; FRMD5 (BioGRID) [PMID 33961781]; FUT8 (BioGRID) [PMID 33961781]; FZD2 (BioGRID) [PMID 33961781]; GALNT13 (BioGRID) [PMID 33961781]; GINM1 (BioGRID) [PMID 33961781]; GLCE (BioGRID) [PMID 33961781]; GP1BB (BioGRID) [PMID 33961781]; KLRG2 (BioGRID) [PMID 33961781]; LEMD3 (BioGRID) [PMID 33961781]; LRP10 (BioGRID) [PMID 33961781]; LRRC8A (BioGRID) [PMID 33961781]; LSR (BioGRID) [PMID 33961781]; MOSPD2 (BioGRID) [PMID 33961781]; PCDH10 (BioGRID) [PMID 33961781]; PCM1 (BioGRID) [PMID 33961781].
SMIM5 interacts with PODXL2 (BioGRID) [PMID 33961781]; PRRT2 (IntAct/BioGRID) [PMID 32296183]; PTPN1 (BioGRID) [PMID 33961781]; PTPRS (BioGRID) [PMID 33961781]; RBFA (IntAct/BioGRID) [PMID 32296183]; RET (BioGRID) [PMID 33961781]; RIGI (BioGRID) [PMID 32513696]; RNF149 (BioGRID) [PMID 33961781]; SACM1L (BioGRID) [PMID 33961781]; SGCB (BioGRID) [PMID 33961781]; SGTA (IntAct/BioGRID) [PMID 32296183]; SH3GLB1 (IntAct/BioGRID) [PMID 32296183]; SIDT2 (BioGRID) [PMID 33961781]; SLC44A5 (BioGRID) [PMID 33961781]; SLMAP (BioGRID) [PMID 33961781]; TMEM179B (BioGRID) [PMID 33961781]; TMX4 (BioGRID) [PMID 33961781]; TPST2 (BioGRID) [PMID 33961781]; TUBA8 (BioGRID) [PMID 32296183]; UPK3BL1 (BioGRID) [PMID 33961781]; ZFYVE21 (IntAct/BioGRID) [PMID 32296183].